Organism: Homo sapiens
Source: miEAA, miRTarBase mature

microRNAs (57):
hsa-miR-1185-5p, hsa-miR-1249-5p, hsa-miR-1262, hsa-miR-1273h-5p, hsa-miR-1285-3p, hsa-miR-1321, hsa-miR-149-3p, hsa-miR-2392, hsa-miR-26b-5p, hsa-miR-30b-3p, hsa-miR-3187-5p, hsa-miR-335-5p, hsa-miR-3605-5p, hsa-miR-3679-5p, hsa-miR-3689a-3p, hsa-miR-3689b-3p, hsa-miR-3689c, hsa-miR-378g, hsa-miR-4486, hsa-miR-4505, hsa-miR-4510, hsa-miR-4701-3p, hsa-miR-4710, hsa-miR-4728-5p, hsa-miR-4731-5p,
hsa-miR-4739, hsa-miR-4756-5p, hsa-miR-4779, hsa-miR-485-5p, hsa-miR-5189-5p, hsa-miR-5787, hsa-miR-612, hsa-miR-6127, hsa-miR-6129, hsa-miR-6130, hsa-miR-6133, hsa-miR-615-5p, hsa-miR-661, hsa-miR-6735-3p, hsa-miR-6736-5p, hsa-miR-6742-3p, hsa-miR-6776-5p, hsa-miR-6779-5p, hsa-miR-6780a-5p, hsa-miR-6785-5p, hsa-miR-6797-5p, hsa-miR-6799-5p, hsa-miR-6825-5p, hsa-miR-6860, hsa-miR-6871-5p,
hsa-miR-6878-3p, hsa-miR-6883-5p, hsa-miR-6884-5p, hsa-miR-7106-5p, hsa-miR-7155-5p, hsa-miR-765, hsa-miR-7704

microRNA set: NTSR1
